GO term: lactose binding
Species: Xenopus tropicalis
Database: Gene Ontology annotations
Description: Binding to lactose, a disaccharide of glucose and galactose, the carbohydrate of milk.
Identifier: GO:0030395
Parent terms: is a disaccharide binding
Aspect: molecular function
Evidence codes: IBA biological aspect of ancestor

Genes annotated directly (1):
- lgals1 (lectin, galactoside-binding, soluble, 1, gene 1): enables, IBA
